# histidine ammonia-lyase activity

Organism: Danio rerio
Source: Gene Ontology annotations
Aspect: molecular function
Evidence codes: IEA electronic annotation

Catalysis of the reaction: L-histidine = trans-urocanate + NH4+.

Genes annotated directly (1):
- hal (histidine ammonia-lyase): enables, IEA

Identifier: GO:0004397
Parent terms: is a ammonia-lyase activity
